Organism: Homo sapiens
Source: Enrichr library Jensen DISEASES
Set type: genes associated with a disease
Resource: http://diseases.jensenlab.org/

Genes (77):
CNGA3, BBS1, VPS13B, SAMD11, SMAP1, ELOVL4, SPATA7, CRB1, TTLL5, MKKS, RPGR, USH2A, PDE6B, IFT140, RPE65, ROM1, RS1, CNGB3, RTL8C, NMNAT1, CNNM4, RAX2, ZNF674, MERTK, ARL6,
DNAJB12, CDHR1, SDR9C7, TCTN3, GUCA1B, RBP3, LCA5, TTC8, EYS, CRX, CERKL, DZANK1, TTLL10, TMEM67, RGR, GRK7, AHI1, RDH5, DRAM2, RHO, GNAT2, INPP5E, NR2E1, NPHP1, CEP290,
BBS4, ABCA4, AIPL1, RLBP1, EFEMP1, IQCB1, BBS5, MFRP, BBS2, BEST1, RDH12, TULP1, CC2D2A, RPGRIP1, CFAP418, PRPH2, ACBD5, PDE6H, GUCY2D, CFAP410, GRK1, IMPG1, RIMS1, DTHD1, PDE6C,
BBS12, TIMP3

Gene list: Fundus dystrophy
